microRNA set: thyrotropin-releasing hormone receptor activity (GO:0004997)
Species: Mus musculus
Database: miEAA, GO Annotations indirect mature

microRNAs (18):
- mmu-miR-466e-3p
- mmu-miR-466o-3p
- mmu-miR-466m-3p
- mmu-miR-669m-3p
- mmu-miR-137-3p
- mmu-miR-466p-3p
- mmu-miR-1b-5p
- mmu-miR-466l-3p
- mmu-miR-467g
- mmu-miR-466d-3p
- mmu-miR-325-3p
- mmu-miR-466n-3p
- mmu-miR-466f-3p
- mmu-miR-297b-3p
- mmu-miR-669f-3p
- mmu-miR-466a-3p
- mmu-miR-466c-3p
- mmu-miR-466b-3p
